PMC3143906__F3
Homo sapiens, Harmonizome dataset PFOCR Pathway Figure Associations 2023

Multiple factors and pathways affect insulin-like growth factor 1 (IGF1)-Akt signaling (Pathway Figure Optical Character Recognition, )

Study: PMC3143906
Link: https://pfocr.wikipathways.org/figures/PMC3143906__F3.html
Set type: pathway

Genes (8):
IGF1, ILK, PDK1, PLD1, PTEN, SMAD2, SMAD3, TNF
